Gene set: cells1
Species: Homo sapiens
Database: Harmonizome dataset GeneRIF Biological Term Annotations
Set type: biological term
Association: gene-biological term associations from literature-supported statements describing functions of genes
Measurement: association by literature curation

Genes (7):
- AKT1 (AKT serine/threonine kinase 1)
- CD300LF (CD300 molecule like family member f)
- HLA-DRB1 (major histocompatibility complex, class II, DR beta 1)
- MLANA (melan-A)
- TLR2 (toll like receptor 2)
- TLR4 (toll like receptor 4)
- TREM1 (triggering receptor expressed on myeloid cells 1)
